ZZZ3 (zinc finger ZZ-type containing 3)
Homo sapiens, RegNetwork

Targets (54):
- SNORA32 (small nucleolar RNA, H/ACA box 32)
- PDE4DIP (phosphodiesterase 4D interacting protein)
- CCDC34 (coiled-coil domain containing 34)
- SNORA1 (small nucleolar RNA, H/ACA box 1)
- NEAT1 (nuclear paraspeckle assembly transcript 1)
- MRPS30 (mitochondrial ribosomal protein S30)
- CRTAM (cytotoxic and regulatory T cell molecule)
- ZNF595 (zinc finger protein 595)
- NR2F1-AS1 (NR2F1 regulatory antisense RNA 1)
- CLCA2 (chloride channel accessory 2)
- BASP1 (brain abundant membrane attached signal protein 1)
- GBA1 (glucosylceramidase beta 1)
- LIME1 (Lck interacting transmembrane adaptor 1)
- SNORA8 (small nucleolar RNA, H/ACA box 8)
- MALAT1 (metastasis associated lung adenocarcinoma transcript 1)
- SNORA25 (small nucleolar RNA, H/ACA box 25)
- NIPBL (NIPBL cohesin loading factor)
- KLHDC9 (kelch domain containing 9)
- SEC22B (SEC22 homolog B, vesicle trafficking protein)
- ROCK1P1 (Rho associated coiled-coil containing protein kinase 1 pseudogene 1)
- ZNF718 (zinc finger protein 718)
- MDGA1 (MAM domain containing glycosylphosphatidylinositol anchor 1)
- TRIM48 (tripartite motif containing 48)
- RPL37 (ribosomal protein L37)
- CDH9 (cadherin 9)
- SNORA40 (small nucleolar RNA, H/ACA box 40)
- TM4SF1 (transmembrane 4 L six family member 1)
- DHX32 (DEAH-box helicase 32 (putative))
- CDH10 (cadherin 10)
- SLC2A4RG (SLC2A4 regulator)
- SNORD72 (small nucleolar RNA, C/D box 72)
- ANKRD30BL (ankyrin repeat domain 30B like)
- ANXA2 (annexin A2)
- CD55 (CD55 molecule (Cromer blood group))
- SNORD5 (small nucleolar RNA, C/D box 5)
- STX6 (syntaxin 6)
- NR2F1 (nuclear receptor subfamily 2 group F member 1)
- TP53AIP1 (tumor protein p53 regulated apoptosis inducing protein 1)
- LOC148696 (uncharacterized LOC148696)
- BASP1-AS1 (BASP1 antisense RNA 1)
- FAIM (Fas apoptotic inhibitory molecule)
- PAXBP1 (PAX3 and PAX7 binding protein 1)
- GOLM2 (golgi membrane protein 2)
- NECTIN4 (nectin cell adhesion molecule 4)
- FANK1 (fibronectin type III and ankyrin repeat domains 1)
- SNORA18 (small nucleolar RNA, H/ACA box 18)
- TARS1 (threonyl-tRNA synthetase 1)
- SNORD6 (small nucleolar RNA, C/D box 6)
- EPCIP-AS1 (EPCIP antisense RNA 1)
- TAF1D (TATA-box binding protein associated factor, RNA polymerase I subunit D)
- SEMA3A (semaphorin 3A)
- SNX16 (sorting nexin 16)
- CARD6 (caspase recruitment domain family member 6)
- BKGD (beta-keto-L-gulonate decarboxylase)
